Factor: T23F11.4 (C2H2-type domain-containing protein)
Species: Caenorhabditis elegans
Database: GTRD 18.06
Method: at least one ChIP-seq meta-cluster of the factor in the promoter, -1000 to +100 bp from the transcription start site

Bound genes (31):
T19B4.9, C04G6.12, 21ur-13979, mrps-28, F38E11.14, H09I01.4, ZK265.10, ZK994.t2, C14F11.14, T03F7.14, T19B4.8, H09I01.2, C04A11.t1, T13C5.6, rpl-3, T06C12.16, W03C9.9, K01G5.10, twk-5, sre-23, tasp-1, T03F7.8, B0334.12, Y43F8C.22, ZK994.7,
wrt-3, F47G6.t1, F32E10.10, T02E1.9, W05B2.8, F47G6.6
